Organism: Homo sapiens
Source: Human Phenotype Ontology gene annotations

Genes with this phenotype in their diseases (3):
- GDAP1 (ganglioside induced differentiation associated protein 1): Charcot-Marie-Tooth disease type 4A (OMIM:214400)
- SH3TC2 (SH3 domain and tetratricopeptide repeats 2): Charcot-Marie-Tooth disease type 4C (OMIM:601596)
- PRX (periaxin): Charcot-Marie-Tooth disease type 4F (OMIM:614895)

Phenotype: Basal lamina onion bulb formation
A type of onion bulb formation prominently affecting the area of the basal lamina.
Identifier: HP:0003400
Synonyms: Basal lamina 'onion bulb' formations on nerve biopsy
Parent terms: is a Onion bulb formation
